# p53 pathway feedback loops 2

Organism: Homo sapiens
Source: PANTHER Pathway, Enrichment Map gene sets

Genes (40):
AKT1, AKT2, AKT3, ATM, ATR, CCNE1, CCNG1, CDK2, CDKN1A, CTNNB1, HRAS, KRAS, MAPK11, MAPK12, MAPK13, MAPK14, NRAS, PDPK1, PIK3C2A, PIK3C2B, PIK3C2G, PIK3C3, PIK3CA, PIK3CB, PIK3CD,
PIK3CG, PIK3R1, PIK3R2, PIK3R3, PIK3R5, PPP2CA, PPP2CB, PTEN, RB1, RBL1, SIAH1, TP53, TP63, TP73, TPTE

Identifier: P04398
